endoplasmic reticulum
Bos taurus, Gene Ontology annotations

The irregular network of unit membranes, visible only by electron microscopy, that occurs in the cytoplasm of many eukaryotic cells. The membranes form a complex meshwork of tubular channels, which are often expanded into slitlike cavities called cisternae. The ER takes two forms, rough (or granular), with ribosomes adhering to the outer surface, and smooth (with no ribosomes attached).

Identifier: GO:0005783
Synonyms: ER
Parent terms: is a intracellular membrane-bounded organelle; part of cytoplasm; part of endomembrane system
Child terms with annotated genes: endoplasmic reticulum lumen (79); smooth endoplasmic reticulum (16); rough endoplasmic reticulum (51); sarcoplasmic reticulum (52); endoplasmic reticulum quality control compartment (9); endoplasmic reticulum exit site (19); perinuclear endoplasmic reticulum (9); endoplasmic reticulum subcompartment (872); endoplasmic reticulum protein-containing complex (112)
Aspect: cellular component
Further genes annotated only to more specific terms: 591
Evidence codes: EXP inferred from experiment; IBA biological aspect of ancestor; IDA direct assay; IEA electronic annotation; IMP mutant phenotype; ISA sequence alignment; ISS sequence or structural similarity

Genes annotated directly (33):
- TMEM97 (transmembrane protein 97): is active in, ISS; IBA
- TGDS (TDP-glucose 4,6-dehydratase): is active in, ISS; IEA | located in, ISS; IEA
- MESD (mesoderm development LRP chaperone): is active in, IEA | located in, IEA
- SPAST (spastin): colocalizes with, ISS; IEA | located in, IEA
- FAF2 (Fas associated factor family member 2): is active in, ISS; IBA | located in, ISS; IEA
- CRABP2 (cellular retinoic acid binding protein 2): part of, IEA | located in, IEA
- PRXL2B (peroxiredoxin like 2B): located in, IEA; ISS (part of motor neuron; part of ventral root of spinal cord; part of glial cell; part of spinal cord; part of dorsal horn of spinal cord) PMID:18006499
- METTL9 (methyltransferase 9, His-X-His N1(pi)-histidine): is active in, ISS; IBA | located in, ISS; IEA
- MAPKAP1 (MAPK associated protein 1): is active in, ISS; IEA
- SAYSD1 (SAYSVFN motif domain containing 1): is active in, ISS; IBA; IEA
- ELAVL1 (ELAV like RNA binding protein 1): part of, IEA
- PCK1 (phosphoenolpyruvate carboxykinase 1): is active in, IEA | located in, IEA; ISS
- RAB1A (RAB1A, member RAS oncogene family): is active in, IEA | located in, IEA
- RSAD2 (radical S-adenosyl methionine domain containing 2): is active in, IBA | located in, ISS; IEA | part of, IEA
- UPK1B (uroplakin 1B): located in, IDA PMID:12475947
- SIRT6 (sirtuin 6): is active in, IEA | located in, IEA
- UPK1A (uroplakin 1A): located in, IDA PMID:12475947
- SLC35A2 (solute carrier family 35 member A2): part of, IEA
- FOS (Fos proto-oncogene, AP-1 transcription factor subunit): located in, IEA | part of, IEA
- DSE (dermatan sulfate epimerase): located in, ISS PMID:16505484
- ENTPD5 (ectonucleoside triphosphate diphosphohydrolase 5 (inactive)): located in, ISS; IEA | part of, ISS; IEA
- MYO5A (myosin VA): colocalizes with, IEA
- PRPH2 (peripherin 2): colocalizes with, IMP PMID:28325841
- CNR2 (cannabinoid receptor 2): part of, IEA
- KCNMA1 (potassium calcium-activated channel subfamily M alpha 1): located in, ISA PMID:8973172
- POFUT3 (protein O-fucosyltransferase 3): is active in, IEA; ISS
- TLR9 (toll like receptor 9): is active in, IEA | located in, IEA; ISS
- UPK2 (uroplakin 2): located in, IDA PMID:12475947
- TOR1A (torsin family 1 member A): located in, IEA | part of, IEA
- DBI (diazepam binding inhibitor, acyl-CoA binding protein): located in, EXP PMID:17953517; IEA
- SDR16C5 (short chain dehydrogenase/reductase family 16C member 5): colocalizes with, IEA
- UPK3A (uroplakin 3A): located in, IDA PMID:12475947
- CIDEB (cell death inducing DFFA like effector b): is active in, ISS

Genes annotated directly: located in, IEA; ISS (34):
AGPAT4, ATG4B, ATP8A1, CHI3L1, CNBP, DDRGK1, DNAJB12, DPM1, ELOVL7, EMC2, ERO1A, EXT2, GBA1, GPX7, HACD2, HACD4, LOXL2, LRAT, LSG1, LYPLA1, PDCL3, PIP4K2C, PPT1, PROC, PYCARD,
RHBDF1, SELENOK, SULF1, THBS1, TMEM120A, UFL1, VCP, VWF, ZP2

Genes annotated directly: located in, IEA (406):
A0AAA9S9T4, A0AAA9SF07, A0AAA9SI25, A0AAA9T308, A0AAA9TIB6, A0AAA9TZ89, A1CF, ACO1, ACSL5, ACSL6, ADAMTS9, AGA, AGPAT2, AIFM3, ALDH3A1, AMBRA1, AMFR, APBB2, APEX1, APH1A, APOB, APOE, APP, ARB2A, ARCN1,
ARL6IP1, ARSD, ARSH, ARSL, ASNA1, ATF6, ATL3, ATP10A, ATP10B, ATP10D, ATP11A, ATP11B, ATP1A3, ATP2A2, ATP2B2, ATP8B1, B3GALNT2, BAK1, BCAP29, BCAP31, BCL2L10, BRSK2, BSCL2, CALCRL, CALR,
CALR3, CAMLG, CANX, CATSPER3, CAV3, CAVIN1, CBLN3, CCDC47, CCDC88A, CCDC88B, CD74, CERS3, CERT1, CGRRF1, CHI3L2, CIB1, CKAP4, CLCC1, CLGN, CLN8, CLPTM1L, CNPY3, COL15A1, COL26A1, COL6A1,
CPED1, CPT1C, CRAT, CREB3, CREB3L1, CREB3L2, CREB3L4, CTSW, CUBN, DDOST, DDX41, DERL1, DERL2, DERL3, DHCR24, DHCR7, DHH, DLG4, DNAJB9, DNAJC1, DNAJC10, DNAJC18, DNASE1L1, DNASE1L3, DNM1L,
DPM3, DTNBP1, DUOX1, DUS2, EBP, EDEM1, EDEM2, EDEM3, EHD4, ELOVL2, ELOVL3, ELOVL4, ELOVL5, ELOVL6, EMC1, EMC6, EMC8, ERGIC1, ERGIC2, ERLEC1, ERLIN1, ERLIN2, ERN1, ERO1B, ESYT1,
F1MV39, FAIM2, FAM20A, FDFT1, FGFR3, FGFR4, FIBIN, FKBP14, FKBP7, FKTN, FNDC4, FURIN, G3MWX2, GANAB, GBA2, GDPD3, GGH, GHDC, GLYATL2, GPAA1, GPC2, GPER1, GPR85, GRIK5, GRIN2A,
GRN, HACE1, HAX1, HDLBP, HHAT, HHATL, HM13, HSD11B2, HSPA13, HSPA5, HTT, HYAL3, HYOU1, ICMT, IFIT2, IHH, IKBIP, INPP5K, ITGA5, ITGA8, ITPR1, ITPR2, ITPR3, JMJD8, JPH1,
JPH2, JPH3, JPH4, KCNG3, KCNIP3, KCNQ1, KCTD17, KDELR3, KDR, KDSR, KIFAP3, LACC1, LARS1, LCLAT1, LCTL, LDAH, LOC107132045, LOC107132672, LOC507787, LOC508455, LOC539818, LPCAT2, LRP2, LRP5, LRP6,
LRPAP1, LRRC59, LRRC8C, LRRK2, LRRTM1, MAGT1, MARCHF6, MBOAT4, MCFD2, MLC1, MLEC, MMP27, MOGS, MPDU1, MRAP2, MTDH, NBAS, NCK1, NHLRC1, NOTCH1, NOTCH2, NOTCH4, NPC1, NPLOC4, NSG1,
OGN, ORMDL1, OS9, P4HA1, P4HA2, P4HA3, PACS2, PARP16, PDZD2, PEDS1, PEF1, PEX3, PGS1, PHEX, PHTF1, PHTF2, PIEZO1, PIGN, PIGV, PINK1, PKD1, PKHD1, PLCD4, PLD3, PLD4,
PMEL, POFUT1, POFUT2, POGLUT1, POMT1, PPIB, PRKCD, PRKCE, PRKCSH, PRKN, PROM1, PSEN2, PTGS2, PTPN1, PTPN2, PUM3, PXDN, RAB3GAP1, RASGRF2, RDH14, RER1, RETREG1, RETREG2, RETREG3, RINT1,
RNF122, RNF139, RNF185, RNF19B, RPL10A, RPL29, RPL38, RPLP1, RPN1, RPS25, RPS26, RPS29, RPS8, RRBP1, RTN2, RTN4, SAR1A, SCARA3, SCD, SCN5A, SDF2, SDF2L1, SEC16A, SEC23A, SEC23IP,
SEC63, SEL1L, SERAC1, SERPINA1, SET, SEZ6L, SGPL1, SGPP2, SHH, SLC10A7, SLC27A1, SLC27A2, SLC35D1, SLC35D3, SLC36A1, SLC39A7, SMO, SMPD3, SOAT2, SORL1, SPCS3, SPHK2, SPINK5, SQSTM1, SREBF2,
SRP68, SRP72, SSR2, SSR4, STBD1, STC2, STIM2, STING1, STS, SULF2, SV2A, SYVN1, TAPBPL, TAS2R16, TBC1D20, TBXAS1, TCL1A, TENM2, TGM2, THY1, TLR7, TMC8, TMCC2, TMED2, TMED7,
TMEM100, TMEM132A, TMEM259, TMEM50A, TMEM50B, TMEM64, TMPRSS3, TMTC1, TMTC2, TMTC4, TMX1, TOMT, TOR1B, TOR2A, TOR3A, TP63, TP73, TPBG, TRAM1, TRAPPC1, TRAPPC2L, TRAPPC3, TRAPPC3L, TRAPPC5, TRAPPC6A,
TRAPPC6B, TRAPPC9, TREX1, TRIM59, TRPM1, TRPM4, TUNAR, UBAC2, UBQLN1, UBQLN4, UBXN1, UBXN2B, UBXN8, UFM1, UGGT1, UNC93B1, USP25, UVRAG, VASH1, VCPIP1, VHL, VKORC1, VRK2, WFS1, WNT3,
YIF1B, YIPF4, YIPF5, ZDHHC13, ZFYVE1, ZW10

Genes annotated directly: is active in, IBA (91):
- A0A3Q1MBJ2
- A0A3Q1MR62
- A0A3Q1MRD2
- ACBD6 (acyl-CoA binding domain containing 6)
- ACSL4 (acyl-CoA synthetase long chain family member 4)
- ADPGK (ADP dependent glucokinase)
- ALG1 (ALG1 chitobiosyldiphosphodolichol beta-mannosyltransferase)
- ALG10 (ALG10 alpha-1,2-glucosyltransferase)
- ALG3 (ALG3 alpha-1,3- mannosyltransferase)
- ALOX5AP (arachidonate 5-lipoxygenase activating protein)
- AOC3 (amine oxidase copper containing 3)
- ASPH (aspartate beta-hydroxylase)
- ATP2C1 (ATPase secretory pathway Ca2+ transporting 1)
- BNIP3 (BCL2 interacting protein 3)
- CDC50A (cell division cycle 50 P4-ATPase accessory subunit A)
- CDC50C (CDC50 family member C)
- CERS4 (ceramide synthase 4)
- CERS6 (ceramide synthase 6)
- COPG1 (COPI coat complex subunit gamma 1)
- COPG2 (COPI coat complex subunit gamma 2)
- CWH43 (cell wall biogenesis 43 C-terminal homolog)
- DHDDS (dehydrodolichyl diphosphate synthase subunit)
- DPM2 (dolichyl-phosphate mannosyltransferase subunit 2, regulatory)
- E1B8W6
- E1BE23
- EI24 (EI24 autophagy associated transmembrane protein)
- ERGIC3 (ERGIC and golgi 3)
- ERP27 (endoplasmic reticulum protein 27)
- F1MVC6
- F1N7P3
- FATE1 (fetal and adult testis expressed 1)
- FICD (FIC domain protein adenylyltransferase)
- FKBP11 (FKBP prolyl isomerase 11)
- FKBP2 (FKBP prolyl isomerase 2)
- G3X756
- G5E666
- GOLT1B (golgi transport 1B)
- GPAT4 (glycerol-3-phosphate acyltransferase 4)
- INSIG2 (insulin induced gene 2)
- KSR1 (kinase suppressor of ras 1)
- LOC508916 (carboxylesterase 1-like)
- LOC512867 (GTPase, IMAP family member 1-like)
- LPCAT1 (lysophosphatidylcholine acyltransferase 1)
- MAN1A1 (mannosidase alpha class 1A member 1)
- MAN1B1 (mannosidase alpha class 1B member 1)
- MAN1C1 (mannosidase alpha class 1C member 1)
- MGAT4A (alpha-1,3-mannosyl-glycoprotein 4-beta-N-acetylglucosaminyltransferase A)
- MGST2 (microsomal glutathione S-transferase 2)
- MGST3 (microsomal glutathione S-transferase 3)
- MRAP (melanocortin 2 receptor accessory protein)
- O46406
- P3H3 (prolyl 3-hydroxylase 3)
- PDIA5 (protein disulfide isomerase family A member 5)
- PDIA6 (protein disulfide isomerase family A member 6)
- PDILT (protein disulfide isomerase like, testis expressed)
- PEMT (phosphatidylethanolamine N-methyltransferase)
- PGRMC1 (progesterone receptor membrane component 1)
- PIGL (phosphatidylinositol glycan anchor biosynthesis class L)
- PIGW (phosphatidylinositol glycan anchor biosynthesis class W)
- PLA2G4A (phospholipase A2 group IVA)
- PLOD1 (procollagen-lysine,2-oxoglutarate 5-dioxygenase 1)
- PPP1R15B (protein phosphatase 1 regulatory subunit 15B)
- PRSS50 (serine protease 50)
- RAB19 (RAB19, member RAS oncogene family)
- RAB1B (RAB1B, member RAS oncogene family)
- RESP18 (regulated endocrine specific protein 18)
- RIC3 (RIC3 acetylcholine receptor chaperone)
- RNF148 (ring finger protein 148)
- SACM1L (SAC1 like phosphatidylinositide phosphatase)
- SAO (amine oxidase, copper containing 3)
- SDF4 (stromal cell derived factor 4)
- SHISA2 (shisa family member 2)
- SHISA5 (shisa family member 5)
- SPTLC1 (serine palmitoyltransferase long chain base subunit 1)
- SSR1 (signal sequence receptor subunit 1)
- SSR3 (signal sequence receptor subunit 3)
- SURF4 (surfeit 4)
- TEX2 (testis expressed 2)
- TLCD4 (TLC domain containing 4)
- TMED3 (transmembrane p24 trafficking protein 3)
- TMED4 (transmembrane p24 trafficking protein 4)
- TMED5 (transmembrane p24 trafficking protein 5)
- TMED6 (transmembrane p24 trafficking protein 6)
- TMEM214 (transmembrane protein 214)
- TXNDC5 (thioredoxin domain containing 5)
- UBE2J2 (ubiquitin conjugating enzyme E2 J2)
- UBXN10 (UBX domain protein 10)
- USO1 (USO1 vesicle transport factor)
- ZDHHC20 (zinc finger DHHC-type palmitoyltransferase 20)
- ZDHHC21 (zinc finger DHHC-type palmitoyltransferase 21)
- ZDHHC24 (zinc finger DHHC-type containing 24)

Genes annotated directly: is active in, IBA | located in, IEA (66):
RHBDD1 ZDHHC14 KDELR2 SEZ6L2 GIMAP8 RNF5 CYB5R4 FKBP10 ERN2 FKBP9 TMTC3 P3H4 G6PC2 UBIAD1 RNF103 TXNDC12 MGAT4D TMF1 KLHL14 EBPL SERP1 PLOD3 AGR3 ERP29 ZDHHC12
SLC30A1 UBXN4 ZDHHC2 PGRMC2 POMT2 G6PC1 RCN1 ZDHHC22 TMED1 TMEM247 PPP1R15A CRTAP SERPINH1 CERS5 SEZ6 SERP2 SPSB1 PDIA4 AGPAT3 ACSL3 PNLDC1 G6PC3 NDFIP2 GPAT3 HMOX1
SIL1 BNIP3L TMED10 ANKLE2 SRD5A3 TMED9 ACER1 USE1 TMEM151A UBXN2A HMGCLL1 SIGMAR1 FA2H SLC30A9 PNPLA7 ARV1

Genes annotated directly: located in, IEA | is active in, IBA (11):
NECAB3, CALU, LTC4S, KDELR1, RNF128, HSD17B12, TMEM129, INSIG1, DNAJB11, TMEM98, GOLT1A

Genes annotated directly: is active in, IEA (18):
- ATP1A2 (ATPase Na+/K+ transporting subunit alpha 2)
- MTOR (mechanistic target of rapamycin kinase)
- LPIN1 (lipin 1)
- PPP1CA (protein phosphatase 1 catalytic subunit alpha)
- ACAT1 (acetyl-CoA acetyltransferase 1)
- VPS13A (vacuolar protein sorting 13 homolog A)
- TAB3 (TGF-beta activated kinase 1 (MAP3K7) binding protein 3)
- RNF186 (ring finger protein 186)
- HSD11B1 (hydroxysteroid 11-beta dehydrogenase 1)
- POFUT4 (protein O-fucosyltransferase 4)
- SELENON (selenoprotein N)
- HSD17B6 (hydroxysteroid 17-beta dehydrogenase 6)
- HSD17B8 (hydroxysteroid 17-beta dehydrogenase 8)
- UMOD (uromodulin)
- SPG11 (SPG11 vesicle trafficking associated, spatacsin)
- EIF2AK3 (eukaryotic translation initiation factor 2 alpha kinase 3)
- TIMM50 (translocase of inner mitochondrial membrane 50)
- STEEP1 (STING1 ER exit protein 1)

Genes annotated directly: located in, IEA; ISS | is active in, IBA (5):
DNAJC3, NSDHL, PDIA3, STIM1, ZDHHC9

Genes annotated directly: located in, ISS (28):
- CYBC1 (cytochrome b-245 chaperone 1)
- MGST1 (microsomal glutathione S-transferase 1)
- TMEM38B (transmembrane protein 38B)
- YKT6 (YKT6 v-SNARE homolog)
- VAPA (VAMP associated protein A)
- HACD3 (3-hydroxyacyl-CoA dehydratase 3)
- PKD2 (polycystin 2, transient receptor potential cation channel)
- BAX (BCL2 associated X, apoptosis regulator)
- REEP2 (receptor accessory protein 2)
- PTGIS (prostaglandin I2 synthase)
- NRROS (negative regulator of reactive oxygen species)
- ORMDL3 (ORMDL sphingolipid biosynthesis regulator 3)
- SELENOT (selenoprotein T)
- ADIPOQ (adiponectin, C1Q and collagen domain containing)
- ANP32B (acidic nuclear phosphoprotein 32 family member B)
- SNX10 (sorting nexin 10)
- PLPP2 (phospholipid phosphatase 2)
- CDS2 (CDP-diacylglycerol synthase 2)
- MEST (mesoderm specific transcript)
- REEP6 (receptor accessory protein 6)
- DGAT2 (diacylglycerol O-acyltransferase 2)
- SEC23B (SEC23 homolog B, COPII coat complex component)
- SLC26A11 (solute carrier family 26 member 11)
- ZFYVE27 (zinc finger FYVE-type containing 27)
- RTN3 (reticulon 3)
- REEP4 (receptor accessory protein 4)
- PDE2A (phosphodiesterase 2A)
- CAV1 (caveolin 1)

Genes annotated directly: located in, ISS; IEA (62):
ASB11, MARCHF2, THBS4, OSTC, DNAJB14, BACE1, TICAM2, TP53, TMEM258, ORMDL2, CHRNA3, EXT1, SRP54, ACSBG1, CRELD2, RNF13, MYDGF, PSMF1, CPQ, RPN2, GABARAPL1, MTMR9, CLIC1, RAP1GDS1, PSEN1,
USP20, SPTSSA, SCP2, CLU, LYNX1, C24H18orf32, CHP1, MARCHF5, HMGCR, CIDEC, RIPK2, NLRP3, GLUD1, TMEM8B, CYB561D2, ARSA, XBP1, GET3, ANP32A, ATL1, AMBP, ANGEL1, NPC2, TRAPPC4, GJA1,
CLN5, JAGN1, PDCL2, PRCD, MYOC, C18H19orf12, AHCY, RNF183, CNIH4, PARK7, HADHB, ABCA4

Genes annotated directly: is active in, IBA; IEA | located in, IEA (4):
AGR2, CYP19A1, HSD17B3, UFSP2

Genes annotated directly: is active in, IBA | located in, IEA; ISS (4):
MTTP, P4HB, PSMG1, ZDHHC4

Genes annotated directly: is active in, IBA | located in, ISS; IEA (13):
- KCNRG (potassium channel regulator)
- UBE2G2 (ubiquitin conjugating enzyme E2 G2)
- VMP1 (vacuole membrane protein 1)
- RCN3 (reticulocalbin 3)
- NENF (neudesin neurotrophic factor)
- ZDHHC6 (zinc finger DHHC-type palmitoyltransferase 6)
- SUMF1 (sulfatase modifying factor 1)
- HSP90B1 (heat shock protein 90 beta family member 1)
- TECRL (trans-2,3-enoyl-CoA reductase like)
- SMIM14 (small integral membrane protein 14)
- VMA22 (vacuolar ATPase assembly factor VMA22)
- TMEM35A (transmembrane protein 35A)
- PRDX4 (peroxiredoxin 4)

Genes annotated directly: is active in, IBA | located in, ISS (5):
- CERS2 (ceramide synthase 2)
- POMGNT2 (protein O-linked mannose N-acetylglucosaminyltransferase 2 (beta 1,4-))
- SUMF2 (sulfatase modifying factor 2)
- TECR (trans-2,3-enoyl-CoA reductase)
- AGPAT1 (1-acylglycerol-3-phosphate O-acyltransferase 1)
